Gene set: Clouding of corneal stroma
Species: Homo sapiens
Database: Enrichr library DisGeNET
Set type: genes associated with a disease
Resource: https://www.disgenet.org

Genes (74):
POMT1, NEU1, PEX5, PAX6, LARGE1, SUMF1, COL11A1, ALDH18A1, CEP57, PEX16, CRPPA, PIGN, PLXND1, PEX10, PEX19, RIPK4, PITX2, POMGNT2, PEX26, STS, COL4A1, B3GLCT, BUB1B, PEX13, CYP1B1,
IKBKG, PEX2, DAG1, BUB1, B3GALNT2, XPR1, POMGNT1, PDGFRB, FREM2, SLC20A2, PDGFB, LCAT, REV3L, POMT2, PIGL, PEX12, FUCA1, GRIP1, FKTN, FLNB, PEX6, IDUA, POMK, FRAS1, GLA,
CTSA, B4GAT1, GUSB, LTBP2, MCOLN1, BUB3, MMP14, TWIST2, APOA1, KRAS, RXYLT1, PEX14, PEX11B, PEX3, TRIP13, SLC4A11, PEX1, CAV2, FKRP, TAT, FGFR1, PORCN, ABCA1, COL8A2
